Gene set: PMC3559641-pone.0053975.s003.xls-Blad1-TABLE S3 Minor Allele Frequencies MAF And P-values For Hardy-Weinberg HW Association And Skin Prick Test In The Singapore Chinese Population MAF
Species: Homo sapiens
Database: Enrichr library Rummagene transcription factors
Study: PMC3559641
Set type: gene sets mined from supplementary tables of open-access papers
Resource: https://rummagene.com/

Genes (25):
- ADAM33 (ADAM metallopeptidase domain 33)
- CCL24 (C-C motif chemokine ligand 24)
- CCL26 (C-C motif chemokine ligand 26)
- CCL5 (C-C motif chemokine ligand 5)
- CCR3 (C-C motif chemokine receptor 3)
- CD14 (CD14 molecule)
- CD55 (CD55 molecule (Cromer blood group))
- EPX (eosinophil peroxidase)
- FCGR2A (Fc gamma receptor IIa)
- FOXJ1 (forkhead box J1)
- FOXP3 (forkhead box P3)
- GATA3 (GATA binding protein 3)
- HAVCR2 (hepatitis A virus cellular receptor 2)
- IFNLR1 (interferon lambda receptor 1)
- IL13 (interleukin 13)
- IL18 (interleukin 18)
- IL2 (interleukin 2)
- IL33 (interleukin 33)
- IL4R (interleukin 4 receptor)
- ITK (IL2 inducible T cell kinase)
- MS4A2 (membrane spanning 4-domains A2)
- NOD2 (nucleotide binding oligomerization domain containing 2)
- RNASE2 (ribonuclease A family member 2)
- RNASE3 (ribonuclease A family member 3)
- SDAD1 (SDA1 domain containing 1)
